GO term: carbohydrate binding
Species: Canis lupus familiaris
Database: Gene Ontology annotations
Description: Binding to a carbohydrate, which includes monosaccharides, oligosaccharides and polysaccharides as well as substances derived from monosaccharides by reduction of the carbonyl group (alditols), by oxidation of one or more hydroxy groups to afford the corresponding aldehydes, ketones, or carboxylic acids, or by replacement of one or more hydroxy group(s) by a hydrogen atom. Cyclitols are generally not regarded as carbohydrates.
Identifier: GO:0030246
Synonyms: sugar binding
Parent terms: is a binding
Child terms with annotated genes: polysaccharide binding (18); monosaccharide binding (51); oligosaccharide binding (8); calcium-dependent carbohydrate binding (1)
Aspect: molecular function
Evidence codes: IBA biological aspect of ancestor; IEA electronic annotation; ISS sequence or structural similarity

Genes annotated directly (3):
- CD34 (CD34 molecule): enables, IEA; ISS
- EPM2A (EPM2A glucan phosphatase, laforin): enables, IEA; ISS
- ZP3 (zona pellucida glycoprotein 3): enables, ISS

Genes annotated directly: enables, IEA (146):
A0A8I3MR99 A0A8I3N1E5 A0A8I3P142 A0A8I3PNS2 A0A8I3PXB6 ACAN ADGRL1 ADGRL2 ADGRL3 ASGR1 ASGR2 ATRN ATRNL1 BCAN CALR CD209 CD248 CD302 CD69 CD72 CD93 CEMIP CEMIP2 CHODL CLEC10A
CLEC11A CLEC12A CLEC12B CLEC17A CLEC18C CLEC1B CLEC20A CLEC2B CLEC2D CLEC2L CLEC3A CLEC3B CLEC5A CLEC7A CNTN2 COL9A1 COLEC10 COLEC11 COLEC12 CRYBG1 CRYBG2 CRYBG3 DCDC1 DGCR2 EMC7
ERLEC1 EVA1C FAM3A FAM3B FAM3C FAM3D FBXO2 FBXO6 FCER2 FREM1 GAA GALM GALNT1 GALNT10 GALNT11 GALNT12 GALNT13 GALNT14 GALNT15 GALNT16 GALNT17 GALNT18 GALNT2 GALNT3 GALNT5
GALNT6 GALNT8 GALNT9 GALNTL6 GANAB GANC GCKR GFPT1 GFPT2 GPCPD1 KLRA1 KLRB1 KLRD1 KLRF1 KLRF2 KLRG1 KLRG2 KLRK1 LAYN LGALS1 LGALS12 LGALS3 LGALS4 LMAN1 LMAN1L
LMAN2 LMAN2L LOC100683252 LOC100687463 LOC100687968 LOC102152620 LOC102156778 LOC111092726 LOC119866326 LOC119868926 LOC119868927 LOC119874806 LOC480786 LOC489992 LOC610540 LOC611536 LOC611538 LY75 MAB21L2 MAN2A1 MAN2A2 MAN2B1 MAN2C1 MBL1 MGAM
MGAM2 MLEC MRC1 MRC2 NCAN OLR1 OS9 PLA2R1 POMGNT1 PRG3 PRPF19 PTPRB SELE SELL SELP SFTPD SI STBD1 THBD VCAN ZG16

Genes annotated directly: enables, IEA; IBA (5):
LGALSL LGALS8 LGALS2 GRIFIN LGALS9

Genes annotated directly: enables, IBA; IEA (4):
- CLEC4F (C-type lectin domain family 4 member F)
- CLEC4G (C-type lectin domain family 4 member G)
- GUSB (glucuronidase beta)
- LOC484865 (C-type lectin domain family 4 member G-like)

Further genes annotated to more specific terms (54):
PPP1R3C, A0A8I3P812, ALPK1, SLC2A8, VTN, ENDOU, AGL, PPP1R3F, CHID1, PRG4, HK3, CLN5, PHYH, P4HA3, ENPP2, P4HTM, A0A8I3PH64, EGLN3, HK1, GALK1, G6PD, ENG, P3H1, HKDC1, OGFOD1,
P3H3, PPP1R3E, KHK, P4HA2, PPP1R3B, OGFOD2, ACR, EGLN2, A0A8I3MNX6, SLC2A3, PFKL, EGLN1, PLOD1, PPP1R3A, GPI, FUOM, HK2, PFKM, ENPP1, PLOD3, PLOD2, PYGL, PPP1R3D, P3H2, GCK,
IGF2R, OGFOD3, P4HA1, PFKP
